GSTM1
Homo sapiens, Harmonizome dataset MSigDB Cancer Gene Co-expression Modules

glutathione S-transferase mu 1. Cytosolic and membrane-bound forms of glutathione S-transferase are encoded by two distinct supergene families. At present, eight distinct classes of the soluble cytoplasmic mammalian glutathione S-transferases have been identified: alpha, kappa, mu, omega, pi, sigma, theta and zeta. This gene encodes a glutathione S-transferase that belongs to the mu class. The mu class of enzymes functions in the detoxification of electrophilic compounds, including carcinogens, therapeutic drugs, environmental toxins and products of oxidative stress, by conjugation with glutathione. The genes encoding the mu class of enzymes are organized in a gene cluster on chromosome 1p13.3 and are known to be highly polymorphic. These genetic variations can change an individual's susceptibility to carcinogens and toxins as well as affect the toxicity and efficacy of certain drugs. Null mutations of this class mu gene have been linked with an increase in a number of cancers, likely due to an increased susceptibility to environmental toxins and carcinogens. Multiple protein isoforms are encoded by transcript variants of this gene. [provided by RefSeq, Jul 2008] (NCBI Entrez Gene Database, 2944)

Link: http://www.broadinstitute.org/gsea/msigdb/cards/GNF2_GSTM1
Set type: co-expressed gene
Association: gene-gene associations by co-expression of genes across collections of microarray samples
Measurement: gene expression by microarray or RNA-seq

Genes (109):
ABCC6, ACOX2, ADH1C, AGXT, AKR7A3, ALDH1L1, ALDH4A1, AMBP, ANG, ANGPTL8, APCS, APOA1, APOC1, APOC2, APOC3, APOC4, APOF, ASGR2, ASL, ATF5, C6, C8A, C8G, CDHR5, CEBPA,
CES1, CES2, CIDEB, CPN2, CYP1A2, CYP27A1, CYP2A6, CYP2C8, CYP2C9, CYP2D6, CYP2E1, CYP4A11, CYP4F11, CYP4F12, CYP4F2, DCXR, ECHS1, F10, F12, F2, FAH, FTCD, G6PC1, GALK1, GAMT,
GJB1, GNMT, GSTM1, GSTM2, GSTZ1, HAAO, HAMP, HGFAC, HMGCL, HMGCS2, HP, HPD, HPN, HPX, HRG, HSD17B6, IGFALS, ITIH1, ITIH3, ITIH4, KHK, LCAT, MASP2, MAT1A, NNMT,
ORM1, ORM2, PCK1, PEMT, PIPOX, PON1, PON3, PROC, PXMP2, RARRES2, RBP4, RDH16, SAA4, SARDH, SDS, SERPINA4, SERPINC1, SERPIND1, SERPINF2, SERPING1, SLC10A1, SLC22A1, SLC22A7, SLC27A5, SLC38A3,
TAT, TKFC, TMEM176A, TMEM176B, TMPRSS6, TST, UPB1, VTN, ZGPAT
